Organism: Homo sapiens
Source: Harmonizome dataset Klijn et al., Nat. Biotechnol., 2015 Cell Line Gene Mutation Profiles
Set type: cell line
Association: gene-cell line associations by mutation of gene in cell line
Measurement: single nucleotide polymorphism by microarray

Genes (98):
- CEBPA (CCAAT enhancer binding protein alpha)
- SGO2 (shugoshin 2)
- DST (dystonin)
- CLUH (CLUH binding protein of NUMT mRNA)
- ATM (ATM serine/threonine kinase)
- BLZF1 (basic leucine zipper nuclear factor 1)
- DNMT3A (DNA methyltransferase 3 alpha)
- NCLN (nicalin)
- PRX (periaxin)
- BBC3 (BCL2 binding component 3)
- NHERF2 (NHERF family PDZ scaffold protein 2)
- MRPL44 (mitochondrial ribosomal protein L44)
- FAHD1 (FAH domain containing oxaloacetate decarboxylase 1)
- CILP2 (cartilage intermediate layer protein 2)
- CRYBG2 (crystallin beta-gamma domain containing 2)
- FBXW11 (F-box and WD repeat domain containing 11)
- CAD (carbamoyl-phosphate synthetase 2, aspartate transcarbamylase, and dihydroorotase)
- NOTCH3 (notch receptor 3)
- BBS10 (Bardet-Biedl syndrome 10)
- ESRP2 (epithelial splicing regulatory protein 2)
- KRT83 (keratin 83)
- SYNC (syncoilin, intermediate filament protein)
- SHOC2 (SHOC2 leucine rich repeat scaffold protein)
- KRT71 (keratin 71)
- C17orf58 (chromosome 17 open reading frame 58)
- DNAH11 (dynein axonemal heavy chain 11)
- TACO1 (translational activator of cytochrome c oxidase I)
- BRAF (B-Raf proto-oncogene, serine/threonine kinase)
- MICAL3 (microtubule associated monooxygenase, calponin and LIM domain containing 3)
- SBSN (suprabasin)
- TUBG2 (tubulin gamma 2)
- ZSCAN9 (zinc finger and SCAN domain containing 9)
- CCDC88A (coiled-coil and HOOK domain protein 88A)
- SF3B3 (splicing factor 3b subunit 3)
- KIF1C (kinesin family member 1C)
- KDM3A (lysine demethylase 3A)
- TAF2 (TATA-box binding protein associated factor 2)
- ZNF404 (zinc finger protein 404)
- CALD1 (caldesmon 1)
- ARHGEF17 (Rho guanine nucleotide exchange factor 17)
- ATMIN (ATM interactor)
- HK2 (hexokinase 2)
- COL7A1 (collagen type VII alpha 1 chain)
- RPUSD2 (RNA pseudouridine synthase domain containing 2)
- NBR1 (NBR1 autophagy cargo receptor)
- LINC02874 (long independently transcribed non-coding RNA 2874)
- TFDP2 (transcription factor Dp-2)
- ZNF280C (zinc finger protein 280C)
- CHST8 (carbohydrate sulfotransferase 8)
- KNTC1 (kinetochore associated 1)
- ADTRP (androgen dependent TFPI regulating protein)
- HERC2 (HECT and RLD domain containing E3 ubiquitin protein ligase 2)
- ABCA5 (ATP binding cassette subfamily A member 5)
- OSTM1 (osteoclastogenesis associated transmembrane protein 1)
- USP24 (ubiquitin specific peptidase 24)
- LRP1 (LDL receptor related protein 1)
- CPS1 (carbamoyl-phosphate synthase 1)
- TBC1D10B (TBC1 domain family member 10B)
- ZNF865 (zinc finger protein 865)
- ZFAND5 (zinc finger AN1-type containing 5)
- PHLDB2 (pleckstrin homology like domain family B member 2)
- RNF213 (ring finger protein 213)
- ADCK1 (aarF domain containing kinase 1)
- DENND6A (DENN domain containing 6A)
- AKR1D1 (aldo-keto reductase family 1 member D1)
- MAPT (microtubule associated protein tau)
- SPRED1 (sprouty related EVH1 domain containing 1)
- PAK6 (p21 (RAC1) activated kinase 6)
- FUBP1 (far upstream element binding protein 1)
- MYH9 (myosin heavy chain 9)
- KRT75 (keratin 75)
- ROCK1 (Rho associated coiled-coil containing protein kinase 1)
- RANBP3 (RAN binding protein 3)
- RPP40 (ribonuclease P/MRP subunit p40)
- GNPAT (glyceronephosphate O-acyltransferase)
- CEACAM1 (CEA cell adhesion molecule 1)
- TMC6 (transmembrane channel like 6)
- SYNJ2 (synaptojanin 2)
- FBXO33 (F-box protein 33)
- ADGRL2 (adhesion G protein-coupled receptor L2)
- SRCAP (Snf2 related CREBBP activator protein)
- CDC45 (cell division cycle 45)
- MXD1 (MAX dimerization protein 1)
- IFT70B (intraflagellar transport 70B)
- USP42 (ubiquitin specific peptidase 42)
- CDK6 (cyclin dependent kinase 6)
- C2CD3 (C2 domain containing 3 centriole elongation regulator)
- SMG1 (SMG1 nonsense mediated mRNA decay associated PI3K related kinase)
- MARK4 (microtubule affinity regulating kinase 4)
- PCM1 (pericentriolar material 1)
- HYAL2 (hyaluronidase 2)
- APAF1 (apoptotic peptidase activating factor 1)
- PPP2R5B (protein phosphatase 2 regulatory subunit B'beta)
- UBE4A (ubiquitination factor E4A)
- IFT140 (intraflagellar transport 140)
- ZBTB21 (zinc finger and BTB domain containing 21)
- KHSRP (KH-type splicing regulatory protein)
- SLC41A1 (solute carrier family 41 member 1)

Set: NCI-H1666
disease: adenocarcinoma; bronchoalveolar carcinoma (lung primary) (Cell Line Ontology, CLO_0008009)
